# positive regulation of triglyceride catabolic process

Organism: Sus scrofa
Source: Gene Ontology annotations
Aspect: biological process
Evidence codes: IBA biological aspect of ancestor; IEA electronic annotation; ISS sequence or structural similarity

Any process that increases the frequency, rate, or extent of the chemical reactions and pathways resulting in the breakdown of triglyceride.

Genes annotated directly (4):
- APOA4 (apolipoprotein A4): involved in, IEA
- PNPLA2 (patatin like phospholipase domain containing 2): involved in, IEA
- ABHD5 (abhydrolase domain containing 5, lysophosphatidic acid acyltransferase): involved in, IBA; IEA; ISS
- APOA5 (apolipoprotein A5): involved in, IEA

Identifier: GO:0010898
Synonyms: positive regulation of triacylglycerol catabolic process
Parent terms: is a regulation of triglyceride catabolic process; is a positive regulation of lipid catabolic process; is a positive regulation of triglyceride metabolic process
Regulates: positively regulates triglyceride catabolic process
